Organism: Homo sapiens
Source: Enrichr library Rummagene kinases
Set type: gene sets mined from supplementary tables of open-access papers
Resource: https://rummagene.com/

Genes (353):
ABAT, ABCC8, ABCG2, ABHD17C, ABTB2, ACADL, ADGRL3, AHCY, AK4, AK4P3, AKTIP, ALDH6A1, ALDOB, ANGEL2, ANXA11, AP4E1, APPL2, ARHGAP26, ARHGEF10L, ARID3B, ASCC2, ATAD2, ATF5, ATOSA, ATP2C1,
B3GALNT2, B3GALT5, BAIAP2, BCL2, BLMH, BTBD8, C1QTNF7, C5AR1, C6, CARMIL1, CASQ2, CAT, CBFB, CC2D2A, CCDC122, CCDC6, CCDC93, CDC5L, CDKL5, CECR2, CEP350, CEP95, CFAP58, CHD1L, CHD2,
CHKA, CHST3, CLEC16A, CNTRL, COG3, COLQ, COPA, COTL1, COX10, CRACR2A, CREB5, CRIM1, CSGALNACT2, CYLD, CYTH1, DGKG, DHFR, DHFR2, DHRS11, DHRS3, DIAPH1, DIXDC1, DOCK1, DOCK5, DPYSL2,
DSC1, DYNC1LI1, DYNC2LI1, E2F3, ECE1, ECHDC3, EDA2R, EFCAB7, EIF4E3, EPB41L4B, ERAP1, ERCC4, ERI2, ETFA, EXOC6, EXOSC7, FAM227B, FAXDC2, FBXO42, FKBP5, FLACC1, FMO4, FNDC3B, FOXO1, FOXO3,
FRMD4B, FRY, GABPB2, GALNT2, GBF1, GDAP1L1, GEMIN8, GEN1, GJA5, GLS, GOLGA7B, GREB1L, GRK3, HACL1, HEG1, HEPH, HERC1, HLF, HMGN1, HMGN2, HSPG2, HSPH1, HYAL4, ICE2, IGF1R,
IL31RA, ILDR2, INSR, INTS2, INTS3, IPO11, ITGA11, JAK1, JAK2, JARID2, KATNAL1, KATNIP, KCNAB2, KCNJ3, KCNMB2, KCTD1, KIAA1217, KIF13A, KIF1C, KIFAP3, KLF9, KLHL3, KLHL36, LARS2, LDLRAD4,
LEPR, LGI4, LIN7A, LMOD1, LRIG1, LTBP1, MADD, MAEL, MAOA, MAP2, MAP2K5, MAP3K3, MARK1, MATN2, MBOAT2, MEAF6, MED13, MFAP3, MID1, MIPEP, MKNK1, MLLT6, MNS1, MRTFB, MT-ND5,
MTM1, MTMR14, MTURN, MYH10, MYO18A, NAAA, NCBP3, NCKIPSD, NEK3, NEURL1B, NF2, NFE2L1, NPPA, NPPB, NSRP1, OBSCN, ODC1, OGDHL, OIP5, OSBPL11, OSBPL6, OSBPL9, PAFAH2, PARP8, PARVA,
PDCD4, PDE3B, PDLIM1, PDZD2, PGAP2, PHF21B, PHYHD1, PIK3IP1, PIK3R1, PLA2G5, PLCE1, PLEKHM1, PODXL, POLG2, PPARA, PPM1B, PPP2CB, PRICKLE2, PRKD1, PROS1, PRPSAP2, PRRC1, PSMD8, PSTK, PTPN1,
PTPN11, PTPN14, PTPN3, RAB11FIP1, RABGAP1L, RANBP17, RARB, RASAL2, RASSF4, RBKS, RBL2, RHBDL2, RHOBTB1, RIDA, RMDN2, RNF146, RNF217, ROCK2, RORA, RPGR, RPS6KA2, RRAS2, RYBP, SACS, SAMHD1,
SCGB3A2, SDSL, SETDB2, SFPQ, SFRP5, SHC4, SHOC1, SHQ1, SLC1A3, SLC22A23, SLC24A5, SLC25A29, SLC25A30, SLC35G1, SLC43A2, SLC46A3, SLC4A7, SLC5A1, SLC6A6, SLC7A8, SLCO3A1, SMAD6, SMAD9, SMC6, SMOC2,
SNAP47, SOCS1, SORT1, SOS2, SPINK1, SPOCK1, SPPL2A, SPRED1, SPRED2, SPSB1, SRCIN1, SRGAP3, STARD13, STAT4, STRADB, SUPV3L1, SVIL, SYN3, SYNE2, SYNE3, TANC2, TBCE, TCAIM, TFB2M, TMEM181,
TMEM266, TMEM71, TMTC1, TPM3, TPR, TPST2, TRNP1, TSC22D1, TSPAN3, TTC23, TTC28, TTLL7, TUBE1, TXLNB, TYW3, UACA, UBALD2, UBR1, UBR4, ULK1, UNC80, URB1, VCL, VSTM2L, VWA5B1,
WASHC2A, WASHC2C, WASL, WEE1, WNT9A, XPO1, XPR1, YPEL1, YPEL2, YWHAG, ZBTB1, ZBTB16, ZDHHC14, ZDHHC3, ZMAT1, ZMIZ1, ZNF106, ZNF107, ZNF189, ZNF208, ZNF280D, ZNF496, ZNF518A, ZNF729, ZNF91,
ZNF99, ZRANB1, ZYG11B

Gene set: PMC9528698-NIHMS1835045-supplement-Supp Table 11 16.xlsx-TTN control-Gene TTN
Study: PMC9528698
